Set: Virus associated hemophagocytic syndrome
Species: Homo sapiens
Database: Enrichr library Rare Diseases AutoRIF ARCHS4 Predictions
Set type: genes associated with a disease
Resource: https://amp.pharm.mssm.edu/geneshot/

Genes (200):
ADAM8, ADCY7, ADGRE2, ADGRE5, ADORA2A, AKNA, AMPD3, AOAH, AP5B1, APBB1IP, APOBR, ARAP1, ARHGAP25, ARHGAP27, ARHGAP30, ARHGAP4, ARHGAP45, ARHGAP9, ARHGEF1, ARID5A, ARPC1B, ARRB2, BCL3, CARD11, CASP4,
CCDC88B, CCR5, CD37, CD3E, CD4, CD48, CD53, CDC42SE1, CORO1A, CORO7, CSK, CTSS, CYBA, CYTH1, CYTH4, DEF6, DENND1C, DENND2D, DHX58, DOCK2, DOCK8, DUSP2, EFHD2, EHD1, ELF4,
EPSTI1, ETS1, EVI2B, FERMT3, FGD3, FGR, FMNL1, GBP2, GMIP, GPR132, GPSM3, GRK2, GRK6, HCK, HCLS1, HELZ2, HLA-A, HLA-B, HLA-E, ICAM3, IFI35, IKZF1, IL10RA, IL16, IL4R,
IRF1, IRF5, IRF7, IRF9, ISG20, ITGAL, ITGAX, JAK3, KLF13, LAPTM5, LCP1, LCP2, LGALS9, LILRB1, LILRB2, LILRB3, LIMD2, LITAF, LPXN, LSP1, LYN, MAN2B1, MAP4K1, MGAT1, MOB3A,
MX2, MYD88, MYO1F, MYO1G, MYO9B, NBEAL2, NCF1, NCF1B, NCF1C, NCF2, NCKAP1L, NFKB1, NFKB2, NFKBIE, NINJ1, NLRC5, NOD2, OAS2, OASL, OGFR, OSCAR, PARP10, PARP12, PARP14, PARVG,
PIK3AP1, PIK3CD, PIK3R5, PILRA, PLCB2, PLEKHO1, PPM1M, PPP1R18, PRKCD, PRKCH, PSD4, PSTPIP1, PTK2B, PTPN6, PTPRC, RAC2, RASAL3, RASGRP2, RASSF5, RELB, RHOG, RIN3, RNF19B, RPS6KA1, RUNX3,
SASH3, SBNO2, SELPLG, SH3BP1, SHFL, SHKBP1, SIGLEC9, SIPA1, SLAMF1, SLAMF7, SLC15A3, SMAP2, SOCS1, SP110, SPI1, SQOR, STAT5A, STAT6, STK10, STX11, STXBP2, SUN2, TAGAP, TAP1, TBC1D10C,
TCIRG1, TFEB, TGFB1, THEMIS2, TICAM1, TLR2, TMC6, TMC8, TNFAIP2, TNFAIP8, TNFRSF14, TNFRSF1B, TNIP1, TRAF1, TRAF3IP3, TRIM22, TRIM25, TYK2, TYMP, UNC93B1, VASP, VAV1, WAS, WIPF1, ZC3H12A
